transmembrane receptor protein tyrosine phosphatase signaling pathway (GO:0007185)
Mus musculus, miEAA, GO Annotations indirect mature

microRNAs (14):
- mmu-miR-466i-5p
- mmu-miR-682
- mmu-miR-466k
- mmu-miR-466l-5p
- mmu-miR-1968-5p
- mmu-miR-380-5p
- mmu-miR-466m-5p
- mmu-miR-669m-5p
- mmu-miR-23a-3p
- mmu-miR-23b-3p
- mmu-miR-466n-5p
- mmu-miR-466h-5p
- mmu-miR-466d-5p
- mmu-miR-466j
